3-dehydroquinate dehydratase activity
Saccharomyces cerevisiae S288C, Gene Ontology annotations

Catalysis of the reaction: 3-dehydroquinate = 3-dehydroshikimate + H2O.

Identifier: GO:0003855
Parent terms: is a hydro-lyase activity
Aspect: molecular function
Evidence codes: IDA direct assay; IEA electronic annotation; RCA reviewed computational analysis

Genes annotated directly (1):
- ARO1 (pentafunctional protein ARO1p): enables, IDA PMID:6355828; IEA; RCA (part of chorismate metabolic process; occurs in cytosol; has input 3-dehydroquinate; has output water; has output 3-dehydroshikimate); RCA (part of chorismate biosynthetic process; occurs in cytosol; has input 3-dehydroquinate; has output water; has output 3-dehydroshikimate); 1 more
